Organism: Homo sapiens
Source: Harmonizome dataset GeneRIF Biological Term Annotations
Set type: biological term
Association: gene-biological term associations from literature-supported statements describing functions of genes
Measurement: association by literature curation

Genes (38):
ADORA2B, HSPB6, CPT1A, NOS3, PTX3, MAPK14, PCSK9, EPO, BCL2L1, AR, PNPLA8, ALDH2, TLR4, HMOX1, PIM1, TGFB1, HSPA8, MTOR, ANGPT1, APOH, APOB, GAS6, RLN2, RHEB, ADIPOQ,
CLU, S100A1, HSPB1, ADORA2A, AKT1, ADH1C, AKAP13, ALB, PPP3CA, ILK, PRKCE, ITLN1, UTS2

Gene list: cardioprotective
